PMC7881125 F6
Homo sapiens, Enrichr library PFOCR Pathways 2023

Study: PMC7881125
Set type: genes read from a pathway figure of a published paper
Resource: https://pfocr.wikipathways.org/

Genes (14):
AHCY, AMD1, AMD1P2, CBS, CTH, EZH2, MAT2A, MAT2B, MTAP, MTHFR, MTR, SHMT2, SRM, SUZ12
